Organism: Mus musculus
Source: Gene Ontology annotations
Aspect: molecular function
Evidence codes: IEA electronic annotation; IMP mutant phenotype; ISO sequence orthology; ISS sequence or structural similarity

Genes annotated directly (4):
- Vrk1 (vaccinia related kinase 1): enables, IEA; ISO
- Rps6ka5 (ribosomal protein S6 kinase A5): enables, ISS; IEA; ISO
- Rps6ka4 (ribosomal protein S6 kinase A4): enables, ISS; IEA; ISO
- Aurka (aurora kinase A): enables, IMP PMID:21274965

GO term: histone H3S10 kinase activity
Catalysis of the reaction: histone H3-serine (position 10) + ATP = histone H3-phosphoserine (position 10) + ADP. This reaction is the addition of a phosphate group to the serine residue at position 10 of histone H3.
Identifier: GO:0035175
Synonyms: histone kinase activity (H3-S10 specific); histone serine kinase activity (H3-S10 specific); histone-serine kinase activity (H3-S10 specific)
Parent terms: is a protein serine/threonine kinase activity; is a histone H3 kinase activity
